Organism: Saccharomyces cerevisiae
Source: YeastEnrichr library GO Molecular Function 2018
Set type: genes annotated to a Gene Ontology molecular function

Genes (9):
LEM3, DNF2, CDC50, DNF1, YNR048W, RSB1, DRS2, DNF3, NEO1

Gene list: phospholipid-translocating ATPase activity (GO:0004012)
